# PMC4081624 F1

Organism: Homo sapiens
Source: Enrichr library PFOCR Pathways 2023
Set type: genes read from a pathway figure of a published paper
Resource: https://pfocr.wikipathways.org/

Genes (9):
- GHR (growth hormone receptor)
- GHRH (growth hormone releasing hormone)
- IGF1 (insulin like growth factor 1)
- IGF1R (insulin like growth factor 1 receptor)
- IGF2 (insulin like growth factor 2)
- GHRHR (growth hormone releasing hormone receptor)
- IGF2R (insulin like growth factor 2 receptor)
- SST (somatostatin)
- IGFALS (insulin like growth factor binding protein acid labile subunit)

Study: PMC4081624
